Organism: Homo sapiens
Source: Probes & Drugs

Targets (55):
- GPR183 (G protein-coupled receptor 183): cellular pActivity 5.49
- FPR1 (formyl peptide receptor 1): cellular pActivity 5.42
- ADRA2C (adrenoceptor alpha 2C): biochemical pActivity 6.48; cellular pActivity 6.43
- RORC (RAR related orphan receptor C): biochemical pActivity 4.5
- ADRA1B (adrenoceptor alpha 1B): inhibitor, antagonist; biochemical pActivity 7.0; cellular pActivity 7.07
- OPRD1 (opioid receptor delta 1): biochemical pActivity 6.4
- TMEM97 (transmembrane protein 97): biochemical pActivity 6.49
- HTR1B (5-hydroxytryptamine receptor 1B): biochemical pActivity 6.44
- OPRK1 (opioid receptor kappa 1): biochemical pActivity 6.46
- HTR1A (5-hydroxytryptamine receptor 1A): biochemical pActivity 6.27
- ADRA1A (adrenoceptor alpha 1A): biochemical pActivity 7.56
- SLC6A4 (solute carrier family 6 member 4): biochemical pActivity 6.06
- HTR2C (5-hydroxytryptamine receptor 2C): biochemical pActivity 5.73
- SLC6A2 (solute carrier family 6 member 2): biochemical pActivity 6.07
- GPR65 (G protein-coupled receptor 65): cellular pActivity 5.51
- ADRA2A (adrenoceptor alpha 2A): biochemical pActivity 5.96; cellular pActivity 6.19
- ABCB1 (ATP binding cassette subfamily B member 1): biochemical pActivity 6.15
- DRD5 (dopamine receptor D5): biochemical pActivity 5.91
- CYP1A2 (cytochrome P450 family 1 subfamily A member 2): biochemical pActivity 4.5
- LEF: biochemical pActivity 4.5
- CYP2C9 (cytochrome P450 family 2 subfamily C member 9): biochemical pActivity 5.7
- TP53 (tumor protein p53): biochemical pActivity 4.6
- KMT2A (lysine methyltransferase 2A): biochemical pActivity 4.68
- CACNA1D (calcium voltage-gated channel subunit alpha1 D): biochemical pActivity 8.34
- CACNA1C (calcium voltage-gated channel subunit alpha1 C): inhibitor; biochemical pActivity 8.05
- DRD3 (dopamine receptor D3): biochemical pActivity 6.37
- ADORA3 (adenosine A3 receptor): biochemical pActivity 5.55; cellular pActivity 5.55
- CACNA1S (calcium voltage-gated channel subunit alpha1 S): biochemical pActivity 8.34
- HTR6 (5-hydroxytryptamine receptor 6): biochemical pActivity 6.06
- HRH3 (histamine receptor H3): biochemical pActivity 5.67
- MAPT (microtubule associated protein tau): biochemical pActivity 4.55
- CHRM2 (cholinergic receptor muscarinic 2): cellular pActivity 5.36
- APLNR (apelin receptor): cellular pActivity 5.4
- HRH1 (histamine receptor H1): biochemical pActivity 7.05
- OPRM1 (opioid receptor mu 1): biochemical pActivity 6.89
- CHRM5 (cholinergic receptor muscarinic 5): biochemical pActivity 6.14
- CYP2C19 (cytochrome P450 family 2 subfamily C member 19): biochemical pActivity 4.95
- TSPO (translocator protein): biochemical pActivity 6.02
- FFP: biochemical pActivity 4.4
- GPR119 (G protein-coupled receptor 119): cellular pActivity 5.46
- GPR35 (G protein-coupled receptor 35): cellular pActivity 5.43
- MEN1 (menin 1): biochemical pActivity 4.68
- SLC6A3 (solute carrier family 6 member 3): biochemical pActivity 6.23
- DRD1 (dopamine receptor D1): biochemical pActivity 6.43
- DRD2 (dopamine receptor D2): biochemical pActivity 6.55
- FPR3 (formyl peptide receptor 3): cellular pActivity 5.46
- S1PR1 (sphingosine-1-phosphate receptor 1): cellular pActivity 5.55
- ADRA2B (adrenoceptor alpha 2B): biochemical pActivity 6.34
- CYP3A4 (cytochrome P450 family 3 subfamily A member 4): biochemical pActivity 4.5
- ADRA1D (adrenoceptor alpha 1D): inhibitor, antagonist; biochemical pActivity 6.65; cellular pActivity 6.72
- HTR5A (5-hydroxytryptamine receptor 5A): biochemical pActivity 6.37
- SIGMAR1 (sigma receptor chaperone 1): biochemical pActivity 6.49
- CHRM3 (cholinergic receptor muscarinic 3): biochemical pActivity 5.67
- HTR7 (5-hydroxytryptamine receptor 7): biochemical pActivity 6.5
- CYP2D6 (cytochrome P450 family 2 subfamily D member 6 (gene/pseudogene)): biochemical pActivity 5.1

Compound: NIGULDIPINE
